Organism: Macaca mulatta
Source: Gene Ontology annotations
Aspect: biological process
Evidence codes: IBA biological aspect of ancestor; IEA electronic annotation

Genes annotated directly (6):
- DKC1 (dyskerin pseudouridine synthase 1): involved in, IBA
- PUS1 (pseudouridine synthase 1): involved in, IEA; IBA
- PUS3 (pseudouridine synthase 3): involved in, IBA
- PUSL1 (pseudouridine synthase like 1): involved in, IBA
- TRUB1 (TruB pseudouridine synthase family member 1): involved in, IBA; IEA
- TRUB2 (TruB pseudouridine synthase family member 2): involved in, IBA; IEA

Genes annotated directly: involved in, IEA (5):
- PUS7 (pseudouridine synthase 7)
- PUS7L (pseudouridine synthase 7 like)
- RPUSD2 (RNA pseudouridine synthase domain containing 2)
- RPUSD3 (RNA pseudouridine synthase D3)
- RPUSD4 (RNA pseudouridine synthase D4)

GO term: mRNA pseudouridine synthesis
The intramolecular conversion of uridine to pseudouridine in an mRNA molecule.
Identifier: GO:1990481
Synonyms: mRNA pseudouridylation
Parent terms: is a pseudouridine synthesis; is a mRNA modification
